Organism: Dictyostelium discoideum
Source: Gene Ontology annotations
Aspect: cellular component
Evidence codes: IBA biological aspect of ancestor; IEA electronic annotation

Genes annotated directly (3):
- DDB_G0270428 (hypothetical protein): part of, IEA; IBA
- DDB_G0282421 (hypothetical protein): part of, IBA
- DDB_G0285113 (hypothetical protein): part of, IBA

Further genes annotated to more specific terms (21):
ap2a1-2, apm2, ap1b1, ap3b-2, clmA, epnA, ap4b1, ap3b-1, apm4, apm1, ap2a1-1, ap2s1, DDB_G0287325, ap3d1, ap1s2, ap1s1, ap4e1, apm3, DDB_G0293988, ap1g1, ap3s1

GO term: AP-type membrane coat adaptor complex
Any of several heterotetrameric complexes that link clathrin (or another coat-forming molecule, as hypothesized for AP-3 and AP-4) to a membrane surface; they are found on coated pits and coated vesicles, and mediate sorting of cargo proteins into vesicles. Each AP complex contains two large (a beta and one of either an alpha, gamma, delta, or epsilon) subunits (110-130 kDa), a medium (mu) subunit (approximately 50 kDa), and a small (sigma) subunit (15-20 kDa).
Identifier: GO:0030119
Parent terms: is a membrane protein complex; part of membrane coat
Child terms with annotated genes: AP-3 adaptor complex (5); AP-4 adaptor complex (2); clathrin adaptor complex (16); AP-5 adaptor complex (1)
